Organism: Homo sapiens
Source: Harmonizome dataset HMDB Metabolites of Enzymes
Set type: metabolite
Association: protein-metabolite associations by manual literature curation
Measurement: association by literature curation

Genes (34):
APOA1, APOA4, APOA5, APOB, APOC3, APOE, CD36, CEL, CES1, CETP, CPT1A, CPT1B, CPT2, DGAT1, DGAT2, LIPA, LIPC, LIPE, LIPF, LIPG, LPL, MGLL, MOGAT1, MOGAT2, MOGAT3,
MTTP, P4HB, PLB1, PNLIP, PNLIPRP1, PNLIPRP2, PNPLA3, PNPLA4, SLC27A1

Gene set: TG(15:0/20:4(8Z,11Z,14Z,17Z)/18:3(9Z,12Z,15Z))
Link: http://www.hmdb.ca/metabolites/HMDB43707
